microRNA set: positive regulation of high-density lipoprotein particle clearance (GO:0010983)
Species: Homo sapiens
Database: miEAA, GO Annotations mature

microRNAs (4):
- hsa-miR-33b-5p
- hsa-miR-144-3p
- hsa-miR-33a-5p
- hsa-miR-302a-3p
